Diseases of the circulatory system IX CIRCULATORY
Homo sapiens, Enrichr library UK Biobank GWAS v1

Set type: genes mapped to variants associated with a trait
Resource: https://www.ukbiobank.ac.uk/tag/gwas/

Genes (18):
- CDKN2B (cyclin dependent kinase inhibitor 2B)
- ANTXR2 (ANTXR cell adhesion molecule 2)
- CELSR2 (cadherin EGF LAG seven-pass G-type receptor 2)
- NAA25 (N-alpha-acetyltransferase 25, NatB auxiliary subunit)
- LEKR1 (leucine, glutamate and lysine rich 1)
- MAMSTR (MEF2 activating motif and SAP domain containing transcriptional regulator)
- LDLR (low density lipoprotein receptor)
- DNAJB6 (DnaJ heat shock protein family (Hsp40) member B6)
- ZNF652 (zinc finger protein 652)
- PHB1 (prohibitin 1)
- SH2B3 (SH2B adaptor protein 3)
- FHIT (fragile histidine triad diadenosine triphosphatase)
- SURF6 (surfeit 6)
- DCC (DCC netrin 1 receptor)
- PRRX1 (paired related homeobox 1)
- PITX2 (paired like homeodomain 2)
- LPA (lipoprotein(a))
- IGF2R (insulin like growth factor 2 receptor)
